# Elevated expression in Fibro-adipogenic progenitors (cell type)

Organism: Homo sapiens
Source: Human Protein Atlas

Genes (431):
- ABCA10: (cell type enriched, 1832.6 nCPM)
- ABCA6: (cell type enhanced, 1198.2 nCPM)
- ABCA8: (cell type enhanced, 1400.8 nCPM)
- ABCA9: (group enriched, 1225.7 nCPM)
- ABI3BP: (cell type enhanced, 732.4 nCPM)
- ACKR3 (atypical chemokine receptor 3): (cell type enhanced, 150.0 nCPM)
- ACKR4: (cell type enhanced, 32.2 nCPM)
- ACOX2: (cell type enhanced, 29.6 nCPM)
- ACTA1: (cell type enhanced, 121.3 nCPM)
- ADA: (cell type enhanced, 109.6 nCPM)
- ADAM19: (cell type enhanced, 126.5 nCPM)
- ADAM33 (ADAM metallopeptidase domain 33): (cell type enhanced, 125.1 nCPM)
- ADAMTS10: (cell type enhanced, 41.8 nCPM)
- ADAMTS12: (cell type enhanced, 193.5 nCPM)
- ADAMTS16: (cell type enhanced, 89.8 nCPM)
- ADAMTS2 (ADAM metallopeptidase with thrombospondin type 1 motif 2): (cell type enhanced, 116.2 nCPM)
- ADAMTS5: (cell type enhanced, 224.1 nCPM)
- ADAMTS6: (cell type enhanced, 91.6 nCPM)
- ADAMTSL2 (ADAMTS like 2): (cell type enhanced, 66.4 nCPM)
- ADAMTSL3: (cell type enhanced, 700.3 nCPM)
- ADGRA2: (cell type enhanced, 44.2 nCPM)
- ADGRD1: (cell type enhanced, 142.3 nCPM)
- ADRA1B: (cell type enhanced, 51.2 nCPM)
- AGMO: (cell type enhanced, 88.1 nCPM)
- AGTR1: (cell type enhanced, 177.4 nCPM)
- AICDA: (cell type enhanced, 2.5 nCPM)
- ALDH1L2: (cell type enhanced, 70.1 nCPM)
- ALX4: (cell type enhanced, 4.1 nCPM)
- AMPH: (cell type enhanced, 143.2 nCPM)
- AMZ1: (cell type enhanced, 90.5 nCPM)
- ANGPT1: (cell type enhanced, 176.0 nCPM)
- ANGPTL2: (cell type enhanced, 75.3 nCPM)
- ANKAR: (cell type enhanced, 220.2 nCPM)
- ANKUB1: (cell type enhanced, 351.7 nCPM)
- ANOS1: (cell type enhanced, 105.8 nCPM)
- ANTXR1: (cell type enhanced, 276.6 nCPM)
- ANTXR2: (cell type enhanced, 396.2 nCPM)
- APCDD1L: (cell type enhanced, 20.6 nCPM)
- APOL3: (cell type enhanced, 49.3 nCPM)
- ARHGAP10: (cell type enhanced, 522.1 nCPM)
- ARHGAP20 (Rho GTPase activating protein 20): (cell type enhanced, 192.1 nCPM)
- ARHGAP24: (cell type enhanced, 1120.1 nCPM)
- ARHGEF25: (cell type enhanced, 3.3 nCPM)
- ASPA: (cell type enhanced, 77.6 nCPM)
- ASPN: (cell type enhanced, 86.8 nCPM)
- AXL (AXL receptor tyrosine kinase): (cell type enhanced, 206.2 nCPM)
- BICC1: (cell type enhanced, 1299.2 nCPM)
- BMP5: (cell type enhanced, 283.1 nCPM)
- BMPER: (cell type enhanced, 496.9 nCPM)
- BNC2 (basonuclin zinc finger protein 2): (cell type enhanced, 1047.9 nCPM)
- BOC: (cell type enhanced, 394.2 nCPM)
- C12orf60: (cell type enhanced, 101.1 nCPM)
- C1QTNF2: (cell type enhanced, 15.5 nCPM)
- C1QTNF7: (cell type enhanced, 103.7 nCPM)
- C3orf49: (cell type enhanced, 16.1 nCPM)
- C7: (cell type enhanced, 413.7 nCPM)
- CAB39L: (cell type enhanced, 206.5 nCPM)
- CALCRL: (cell type enhanced, 158.1 nCPM)
- CASP12: (cell type enhanced, 4.3 nCPM)
- CBLB: (cell type enhanced, 902.5 nCPM)
- CBLN4: (cell type enhanced, 7.4 nCPM)
- CCBE1: (cell type enhanced, 151.3 nCPM)
- CCDC102B: (cell type enhanced, 191.9 nCPM)
- CCDC80: (cell type enhanced, 370.1 nCPM)
- CCN5: (cell type enhanced, 158.8 nCPM)
- CD34: (cell type enhanced, 167.6 nCPM)
- CD70: (cell type enhanced, 11.7 nCPM)
- CDH11: (cell type enhanced, 200.3 nCPM)
- CDON: (cell type enhanced, 258.9 nCPM)
- CEMIP: (cell type enhanced, 124.7 nCPM)
- CHRDL1: (cell type enhanced, 59.9 nCPM)
- CILP: (cell type enhanced, 63.4 nCPM)
- CLMP: (cell type enhanced, 230.6 nCPM)
- CLSTN2 (calsyntenin 2): (cell type enhanced, 206.1 nCPM)
- CMKLR1: (cell type enhanced, 24.5 nCPM)
- CNTLN: (cell type enhanced, 243.3 nCPM)
- COL12A1: (cell type enhanced, 483.9 nCPM)
- COL14A1 (collagen type XIV alpha 1 chain): (cell type enhanced, 159.1 nCPM)
- COL15A1: (cell type enhanced, 927.3 nCPM)
- COL1A2: (cell type enhanced, 677.4 nCPM)
- COL3A1: (cell type enhanced, 479.9 nCPM)
- COL4A1: (cell type enhanced, 335.6 nCPM)
- COL4A2: (cell type enhanced, 437.2 nCPM)
- COL5A1: (cell type enhanced, 217.0 nCPM)
- COL5A2: (cell type enhanced, 612.0 nCPM)
- COL5A3: (cell type enhanced, 99.9 nCPM)
- COL6A1: (cell type enhanced, 318.9 nCPM)
- COL6A2: (group enriched, 384.4 nCPM)
- COL6A3: (cell type enhanced, 864.6 nCPM)
- COL6A6: (cell type enhanced, 84.2 nCPM)
- COL8A1: (cell type enhanced, 273.0 nCPM)
- COLEC12: (cell type enhanced, 253.3 nCPM)
- COLGALT2: (cell type enhanced, 128.4 nCPM)
- CORO2B: (cell type enhanced, 129.1 nCPM)
- CPHXL: (cell type enhanced, 7.4 nCPM)
- CPHXL2 (cytoplasmic polyadenylated homeobox like 2): (cell type enhanced, 11.9 nCPM)
- CREB5: (cell type enhanced, 504.1 nCPM)
- CXCL12: (cell type enhanced, 85.7 nCPM)
- CYP27C1: (cell type enhanced, 11.8 nCPM)
- CYP4X1: (cell type enhanced, 92.5 nCPM)
- CYP4Z1: (cell type enhanced, 53.7 nCPM)
- CYP7B1: (cell type enhanced, 167.4 nCPM)
- DBX2: (group enriched, 10.2 nCPM)
- DCLK1: (cell type enhanced, 1305.8 nCPM)
- DCN: (cell type enhanced, 1658.6 nCPM)
- DDR2: (cell type enhanced, 516.1 nCPM)
- DEFB131B: (cell type enhanced, 3.9 nCPM)
- DENND2A (DENN domain containing 2A): (cell type enhanced, 360.4 nCPM)
- DGAT2L6: (cell type enhanced, 6.2 nCPM)
- DKK2: (cell type enhanced, 32.9 nCPM)
- DLC1: (cell type enhanced, 1550.1 nCPM)
- DNM1: (cell type enhanced, 195.7 nCPM)
- DPT: (cell type enhanced, 24.9 nCPM)
- DPYSL3: (cell type enhanced, 261.0 nCPM)
- DUXB: (cell type enhanced, 7.6 nCPM)
- EBF1: (cell type enhanced, 2758.4 nCPM)
- EBF2: (cell type enhanced, 965.5 nCPM)
- EBF3: (cell type enhanced, 328.8 nCPM)
- ECM2: (cell type enhanced, 168.9 nCPM)
- EDA: (cell type enhanced, 400.3 nCPM)
- EFCAB13: (cell type enhanced, 126.5 nCPM)
- EGFR: (cell type enhanced, 1097.7 nCPM)
- ELN: (cell type enhanced, 206.8 nCPM)
- ENSG00000250424: (cell type enhanced, 3.0 nCPM)
- ENSG00000254979: (cell type enhanced, 6.7 nCPM)
- ENSG00000260007: (cell type enhanced, 16.2 nCPM)
- ENSG00000267360: (cell type enhanced, 30.0 nCPM)
- ENSG00000279983: (cell type enhanced, 10.0 nCPM)
- ENSG00000282278: (cell type enhanced, 252.4 nCPM)
- ENSG00000285245: (cell type enhanced, 5.5 nCPM)
- ENSG00000285253: (cell type enhanced, 39.1 nCPM)
- ENSG00000285446: (cell type enhanced, 4.7 nCPM)
- ENSG00000289697: (cell type enhanced, 1.5 nCPM)
- EPB41L2: (cell type enhanced, 693.7 nCPM)
- EPHA3 (EPH receptor A3): (cell type enhanced, 210.2 nCPM)
- EPHA7: (cell type enhanced, 103.4 nCPM)
- EPYC: (cell type enhanced, 1.4 nCPM)
- ERCC6L: (cell type enhanced, 16.9 nCPM)
- EVC: (cell type enhanced, 73.0 nCPM)
- EVC2: (cell type enhanced, 109.6 nCPM)
- FAM162B: (cell type enhanced, 48.7 nCPM)
- FAM20A (FAM20A golgi associated secretory pathway pseudokinase): (cell type enhanced, 158.6 nCPM)
- FAM227B: (cell type enhanced, 352.7 nCPM)
- FAP: (group enriched, 234.0 nCPM)
- FAT4 (FAT atypical cadherin 4): (cell type enhanced, 192.8 nCPM)
- FBLN1: (cell type enhanced, 374.6 nCPM)
- FBLN2: (cell type enhanced, 228.7 nCPM)
- FBLN5: (group enriched, 270.3 nCPM)
- FBN1: (cell type enhanced, 1451.2 nCPM)
- FBXL7: (cell type enhanced, 1682.0 nCPM)
- FGD5: (cell type enhanced, 97.4 nCPM)
- FGF10: (cell type enhanced, 154.5 nCPM)
- FGF16: (cell type enhanced, 3.5 nCPM)
- FGF7: (cell type enhanced, 245.6 nCPM)
- FGFR1: (cell type enhanced, 280.7 nCPM)
- FILIP1: (cell type enhanced, 226.6 nCPM)
- FLG2: (cell type enhanced, 3.1 nCPM)
- FLRT2: (cell type enhanced, 394.4 nCPM)
- FNDC1: (cell type enhanced, 67.8 nCPM)
- FNDC5: (cell type enhanced, 35.1 nCPM)
- FPGT-TNNI3K: (cell type enhanced, 1.3 nCPM)
- FREM1: (cell type enhanced, 261.5 nCPM)
- FSTL1: (cell type enhanced, 342.5 nCPM)
- FZD4: (cell type enhanced, 53.6 nCPM)
- GALNT15: (cell type enhanced, 101.7 nCPM)
- GALNT16: (cell type enhanced, 56.5 nCPM)
- GAS7: (cell type enhanced, 699.2 nCPM)
- GCM2: (cell type enhanced, 1.3 nCPM)
- GDF6: (cell type enhanced, 5.2 nCPM)
- GFPT2 (glutamine--fructose-6-phosphate transaminase 2): (cell type enhanced, 194.3 nCPM)
- GFRA1: (cell type enhanced, 123.0 nCPM)
- GFRAL: (cell type enhanced, 9.9 nCPM)
- GLI2: (cell type enhanced, 96.8 nCPM)
- GLI3: (cell type enhanced, 436.1 nCPM)
- GLIPR1L1: (cell type enhanced, 82.3 nCPM)
- GLP2R (glucagon like peptide 2 receptor): (cell type enhanced, 13.1 nCPM)
- GLT8D2: (cell type enhanced, 72.7 nCPM)
- GLYATL2: (cell type enhanced, 29.2 nCPM)
- GNRH1: (cell type enhanced, 12.2 nCPM)
- GPC3: (cell type enhanced, 162.9 nCPM)
- GPR173: (cell type enhanced, 66.9 nCPM)
- GPR26 (G protein-coupled receptor 26): (cell type enhanced, 1.6 nCPM)
- GPSM2: (cell type enhanced, 217.5 nCPM)
- GREB1L: (cell type enhanced, 330.7 nCPM)
- GRK5: (cell type enhanced, 466.1 nCPM)
- GSC: (cell type enhanced, 2.9 nCPM)
- GSTM2 (glutathione S-transferase mu 2): (cell type enhanced, 48.7 nCPM)
- GXYLT2: (cell type enhanced, 112.0 nCPM)
- HAS2 (hyaluronan synthase 2): (cell type enhanced, 55.8 nCPM)
- HIC1 (HIC ZBTB transcriptional repressor 1): (cell type enhanced, 23.5 nCPM)
- HMCN1: (cell type enhanced, 371.7 nCPM)
- HMCN2 (hemicentin 2): (group enriched, 521.0 nCPM)
- HMGCLL1: (cell type enhanced, 148.4 nCPM)
- HRNR: (cell type enhanced, 5.3 nCPM)
- HSPA12B: (cell type enhanced, 15.3 nCPM)
- HSPG2: (cell type enhanced, 530.0 nCPM)
- HTR2B: (cell type enhanced, 17.3 nCPM)
- HTRA3: (cell type enhanced, 70.6 nCPM)
- IGDCC4: (cell type enhanced, 37.3 nCPM)
- IHO1: (cell type enhanced, 50.5 nCPM)
- IL16: (cell type enhanced, 141.9 nCPM)
- IL17RD (interleukin 17 receptor D): (cell type enhanced, 57.2 nCPM)
- IL33: (cell type enhanced, 65.4 nCPM)
- IL5: (cell type enhanced, 7.8 nCPM)
- IL7: (cell type enhanced, 191.2 nCPM)
- INSRR: (cell type enhanced, 14.9 nCPM)
- INSYN2A: (cell type enhanced, 78.8 nCPM)
- ISM1: (cell type enhanced, 74.8 nCPM)
- ITGA11: (cell type enhanced, 272.9 nCPM)
- ITGA8: (cell type enhanced, 78.7 nCPM)
- ITGBL1: (cell type enhanced, 178.0 nCPM)
- ITIH5 (inter-alpha-trypsin inhibitor heavy chain 5): (cell type enhanced, 290.3 nCPM)
- KCND2: (cell type enhanced, 814.9 nCPM)
- KCNS3: (cell type enhanced, 63.7 nCPM)
- KCNT2: (cell type enhanced, 268.3 nCPM)
- KIAA1755: (cell type enhanced, 88.5 nCPM)
- KIF7: (cell type enhanced, 26.3 nCPM)
- KLHL13: (cell type enhanced, 179.8 nCPM)
- LAMA2: (cell type enhanced, 4424.7 nCPM)
- LAMA4: (cell type enhanced, 527.1 nCPM)
- LAMB1: (cell type enhanced, 257.3 nCPM)
- LAMC1: (cell type enhanced, 819.4 nCPM)
- LDB2: (cell type enhanced, 598.9 nCPM)
- LDLRAD2: (cell type enhanced, 17.2 nCPM)
- LEPR: (cell type enhanced, 188.5 nCPM)
- LHFPL6: (cell type enhanced, 934.0 nCPM)
- LIFR: (cell type enhanced, 383.1 nCPM)
- LOXL2: (cell type enhanced, 76.0 nCPM)
- LOXL3: (cell type enhanced, 23.8 nCPM)
- LPAR1: (cell type enhanced, 447.7 nCPM)
- LPAR4: (cell type enhanced, 7.3 nCPM)
- LRFN5: (cell type enhanced, 263.3 nCPM)
- LRP1: (cell type enhanced, 289.7 nCPM)
- LRRN4CL (LRRN4 C-terminal like): (cell type enhanced, 8.7 nCPM)
- LRRTM4: (cell type enhanced, 2593.0 nCPM)
- LTBP2: (cell type enhanced, 212.3 nCPM)
- LTBP4: (cell type enhanced, 188.0 nCPM)
- LVRN: (cell type enhanced, 79.3 nCPM)
- MAMDC2: (cell type enhanced, 102.2 nCPM)
- MAN1C1: (cell type enhanced, 180.1 nCPM)
- MAP1LC3C: (cell type enhanced, 2.0 nCPM)
- MASP1 (MBL associated serine protease 1): (cell type enhanced, 53.1 nCPM)
- MEDAG: (cell type enhanced, 85.0 nCPM)
- MEOX2: (cell type enhanced, 329.8 nCPM)
- MFAP5: (cell type enhanced, 356.5 nCPM)
- MME: (cell type enhanced, 274.6 nCPM)
- MMP21: (cell type enhanced, 13.6 nCPM)
- MMP27: (cell type enhanced, 12.4 nCPM)
- MN1: (cell type enhanced, 41.0 nCPM)
- MRC2 (mannose receptor C-type 2): (cell type enhanced, 266.5 nCPM)
- MRGPRX3: (cell type enhanced, 1.2 nCPM)
- MROH9: (cell type enhanced, 87.0 nCPM)
- MTMR8: (cell type enhanced, 76.0 nCPM)
- MUSK: (cell type enhanced, 160.0 nCPM)
- MXRA8: (cell type enhanced, 68.1 nCPM)
- MYH13: (cell type enhanced, 19.8 nCPM)
- MYH4: (group enriched, 5.3 nCPM)
- MYO1H: (cell type enhanced, 20.2 nCPM)
- MYOC: (group enriched, 89.0 nCPM)
- NAA11: (cell type enhanced, 43.6 nCPM)
- NAV1: (cell type enhanced, 537.9 nCPM)
- NBPF8: (cell type enhanced, 44.8 nCPM)
- NBPF9: (cell type enhanced, 32.6 nCPM)
- NEGR1: (cell type enhanced, 4285.0 nCPM)
- NGF: (cell type enhanced, 48.8 nCPM)
- NHSL2: (cell type enhanced, 172.6 nCPM)
- NID1: (cell type enhanced, 219.3 nCPM)
- NID2: (cell type enhanced, 93.2 nCPM)
- NINJ2: (cell type enhanced, 64.8 nCPM)
- NOVA1: (cell type enhanced, 2156.7 nCPM)
- NOX4: (cell type enhanced, 459.5 nCPM)
- NPIPA6: (cell type enhanced, 2.1 nCPM)
- NPY5R (neuropeptide Y receptor Y5): (cell type enhanced, 2.2 nCPM)
- NRIP2: (cell type enhanced, 7.4 nCPM)
- NRP1: (cell type enhanced, 371.6 nCPM)
- NTRK1 (neurotrophic receptor tyrosine kinase 1): (cell type enhanced, 20.8 nCPM)
- OAF: (cell type enhanced, 130.6 nCPM)
- OGN: (cell type enhanced, 64.4 nCPM)
- OLFML1: (cell type enhanced, 25.3 nCPM)
- OLFML2B: (cell type enhanced, 39.7 nCPM)
- OMD: (cell type enhanced, 58.3 nCPM)
- OPHN1: (cell type enhanced, 537.9 nCPM)
- OR1B1: (cell type enhanced, 1.9 nCPM)
- OR2C3: (cell type enhanced, 1.7 nCPM)
- OR56B2 (olfactory receptor family 56 subfamily B member 2): (cell type enhanced, 1.0 nCPM)
- PALM: (cell type enhanced, 80.9 nCPM)
- PAMR1: (cell type enhanced, 143.5 nCPM)
- PAPLN: (cell type enhanced, 57.5 nCPM)
- PAPPA: (cell type enhanced, 121.2 nCPM)
- PCDH18: (cell type enhanced, 31.4 nCPM)
- PCOLCE2: (cell type enhanced, 160.1 nCPM)
- PDCD1LG2: (cell type enhanced, 30.6 nCPM)
- PDE1A (phosphodiesterase 1A): (cell type enhanced, 328.4 nCPM)
- PDE5A: (cell type enhanced, 334.3 nCPM)
- PDGFRB: (cell type enhanced, 192.6 nCPM)
- PDGFRL: (cell type enhanced, 108.4 nCPM)
- PDZRN4: (cell type enhanced, 359.6 nCPM)
- PHLDB1: (cell type enhanced, 211.1 nCPM)
- PI16: (group enriched, 130.2 nCPM)
- PID1 (phosphotyrosine interaction domain containing 1): (cell type enhanced, 1153.7 nCPM)
- PIEZO2: (cell type enhanced, 70.2 nCPM)
- PKD1L2: (cell type enhanced, 99.6 nCPM)
- PLAGL1: (cell type enhanced, 464.3 nCPM)
- PLD1: (cell type enhanced, 357.0 nCPM)
- PLEKHG4: (cell type enhanced, 12.9 nCPM)
- PLEKHH2: (cell type enhanced, 274.5 nCPM)
- PLPP3: (cell type enhanced, 291.9 nCPM)
- PLSCR4: (cell type enhanced, 303.4 nCPM)
- PLXDC2: (cell type enhanced, 1608.6 nCPM)
- PODN: (cell type enhanced, 170.8 nCPM)
- POLR3G (RNA polymerase III subunit G): (cell type enhanced, 35.9 nCPM)
- PRDM6: (cell type enhanced, 50.2 nCPM)
- PRICKLE1 (prickle planar cell polarity protein 1): (cell type enhanced, 570.6 nCPM)
- PRKG1: (cell type enhanced, 1734.0 nCPM)
- PROCR: (cell type enhanced, 264.5 nCPM)
- PRRG3: (cell type enhanced, 8.7 nCPM)
- PRRX1: (cell type enhanced, 604.5 nCPM)
- PRRX2: (cell type enhanced, 33.2 nCPM)
- PRSS48: (cell type enhanced, 33.3 nCPM)
- PTGFR: (cell type enhanced, 143.2 nCPM)
- PTGIS: (cell type enhanced, 237.0 nCPM)
- PXDNL: (cell type enhanced, 179.2 nCPM)
- QRFP: (cell type enhanced, 1.1 nCPM)
- RAB30: (cell type enhanced, 76.8 nCPM)
- RAB7B: (cell type enhanced, 39.8 nCPM)
- RADIL (Rap associating with DIL domain): (cell type enhanced, 54.1 nCPM)
- RAG2: (cell type enhanced, 2.6 nCPM)
- RBMS3: (cell type enhanced, 575.5 nCPM)
- RECK: (cell type enhanced, 155.4 nCPM)
- REDIC1: (cell type enhanced, 69.5 nCPM)
- RET: (cell type enhanced, 52.0 nCPM)
- RFTN1: (cell type enhanced, 197.9 nCPM)
- RFTN2 (raftlin family member 2): (cell type enhanced, 111.2 nCPM)
- RFX8: (cell type enhanced, 30.4 nCPM)
- RGMA: (cell type enhanced, 155.6 nCPM)
- RHD: (cell type enhanced, 54.7 nCPM)
- RHOJ: (cell type enhanced, 133.4 nCPM)
- RIPOR3: (cell type enhanced, 141.9 nCPM)
- RNF112: (cell type enhanced, 11.1 nCPM)
- ROBO2: (cell type enhanced, 997.8 nCPM)
- ROBO3: (cell type enhanced, 28.0 nCPM)
- RORA: (cell type enhanced, 3857.9 nCPM)
- RSPO3: (cell type enhanced, 88.0 nCPM)
- RTL1: (cell type enhanced, 27.8 nCPM)
- RUNX1T1: (cell type enhanced, 910.6 nCPM)
- S100G: (cell type enhanced, 1.5 nCPM)
- SCARA5: (cell type enhanced, 263.8 nCPM)
- SDC2: (cell type enhanced, 306.5 nCPM)
- SEMA3C (semaphorin 3C): (cell type enhanced, 557.4 nCPM)
- SEMA3D: (cell type enhanced, 80.7 nCPM)
- SETBP1: (cell type enhanced, 597.9 nCPM)
- SH3D19: (cell type enhanced, 885.7 nCPM)
- SH3PXD2B: (cell type enhanced, 286.5 nCPM)
- SH3RF3: (cell type enhanced, 198.7 nCPM)
- SHOC1: (cell type enhanced, 228.4 nCPM)
- SHOX: (cell type enhanced, 5.7 nCPM)
- SLC1A7: (cell type enhanced, 60.6 nCPM)
- SLC25A43: (cell type enhanced, 144.1 nCPM)
- SLC25A48: (cell type enhanced, 54.7 nCPM)
- SLC5A9: (cell type enhanced, 26.8 nCPM)
- SLC60A2: (cell type enhanced, 504.6 nCPM)
- SLC9A9: (cell type enhanced, 468.0 nCPM)
- SLIT2: (cell type enhanced, 641.0 nCPM)
- SLIT3: (cell type enhanced, 701.5 nCPM)
- SMOC2: (cell type enhanced, 881.6 nCPM)
- SNED1: (cell type enhanced, 680.0 nCPM)
- SOAT2: (cell type enhanced, 7.6 nCPM)
- SOBP: (cell type enhanced, 340.6 nCPM)
- SOX5: (cell type enhanced, 1444.9 nCPM)
- SPAAR: (cell type enhanced, 40.4 nCPM)
- SPATA22 (spermatogenesis associated 22): (cell type enhanced, 79.2 nCPM)
- SPIN2A: (cell type enhanced, 2.8 nCPM)
- SPSB4: (cell type enhanced, 47.6 nCPM)
- SPTBN1: (cell type enhanced, 913.3 nCPM)
- SRPX: (cell type enhanced, 94.0 nCPM)
- SRPX2: (cell type enhanced, 190.1 nCPM)
- SSC5D: (cell type enhanced, 43.6 nCPM)
- STARD9: (cell type enhanced, 305.3 nCPM)
- STK32B: (cell type enhanced, 203.7 nCPM)
- STPG4: (cell type enhanced, 23.2 nCPM)
- SULF1: (cell type enhanced, 202.4 nCPM)
- SVEP1: (cell type enhanced, 856.6 nCPM)
- SYNE3: (cell type enhanced, 176.9 nCPM)
- TBX15: (cell type enhanced, 100.2 nCPM)
- TBX18: (cell type enhanced, 68.5 nCPM)
- TCF4: (cell type enhanced, 1090.9 nCPM)
- TCF7L1: (cell type enhanced, 362.6 nCPM)
- TENM1: (cell type enhanced, 242.5 nCPM)
- TGFBR3: (cell type enhanced, 553.4 nCPM)
- THBS2 (thrombospondin 2): (cell type enhanced, 67.1 nCPM)
- THBS4: (cell type enhanced, 165.3 nCPM)
- THSD1: (cell type enhanced, 30.7 nCPM)
- TLL2: (cell type enhanced, 18.1 nCPM)
- TLN2: (cell type enhanced, 475.0 nCPM)
- TMEM255A: (cell type enhanced, 14.3 nCPM)
- TMEM278: (cell type enhanced, 1.1 nCPM)
- TMOD2: (cell type enhanced, 98.8 nCPM)
- TMTC1: (cell type enhanced, 340.7 nCPM)
- TNMD: (cell type enhanced, 2.8 nCPM)
- TNS2: (cell type enhanced, 97.7 nCPM)
- TNXB: (cell type enhanced, 12.4 nCPM)
- TRERF1: (cell type enhanced, 265.1 nCPM)
- TRIM5: (cell type enhanced, 119.8 nCPM)
- TRIM6-TRIM34: (cell type enhanced, 1.0 nCPM)
- TRPA1: (cell type enhanced, 40.1 nCPM)
- TRPC1: (cell type enhanced, 243.1 nCPM)
- TSHR: (cell type enhanced, 90.2 nCPM)
- TSHZ2: (cell type enhanced, 1839.7 nCPM)
- TTC28: (cell type enhanced, 907.5 nCPM)
- TUBA8: (cell type enhanced, 12.1 nCPM)
- TWIST1: (cell type enhanced, 30.7 nCPM)
- UST: (cell type enhanced, 622.8 nCPM)
- VEGFC: (cell type enhanced, 86.4 nCPM)
- VEGFD: (cell type enhanced, 28.1 nCPM)
- VGLL3 (vestigial like family member 3): (cell type enhanced, 121.2 nCPM)
- VIPR2: (cell type enhanced, 44.6 nCPM)
- VIT: (cell type enhanced, 351.8 nCPM)
- VSIG10L2: (cell type enhanced, 15.9 nCPM)
- WDR86: (cell type enhanced, 41.0 nCPM)
- WNT10B: (cell type enhanced, 8.1 nCPM)
- WNT11: (cell type enhanced, 34.9 nCPM)
- XG: (cell type enhanced, 83.0 nCPM)
- ZC3H12B: (cell type enhanced, 578.4 nCPM)
- ZCCHC24: (cell type enhanced, 129.4 nCPM)
- ZEB1: (cell type enhanced, 1444.4 nCPM)
- ZFHX4: (cell type enhanced, 257.1 nCPM)
- ZFPM2: (cell type enhanced, 1464.6 nCPM)
- ZNF221: (cell type enhanced, 6.7 nCPM)
- ZNF423: (cell type enhanced, 122.1 nCPM)
- ZNF519: (cell type enhanced, 75.2 nCPM)
- ZNF521: (cell type enhanced, 399.8 nCPM)
